Organism: Homo sapiens
Source: Harmonizome dataset GO Cellular Component Annotations
Set type: cellular component
Association: gene-cellular component associations from curated gene annotations
Measurement: association by literature curation

Genes (10):
- ATP6V0A2 (ATPase H+ transporting V0 subunit a2)
- TCIRG1 (T cell immune regulator 1, ATPase H+ transporting V0 subunit a3)
- ATP6V0D2 (ATPase H+ transporting V0 subunit d2)
- ATP6V0E2 (ATPase H+ transporting V0 subunit e2)
- ATP6V0A4 (ATPase H+ transporting V0 subunit a4)
- ATP6V0C (ATPase H+ transporting V0 subunit c)
- ATP6V0B (ATPase H+ transporting V0 subunit b)
- ATP6V0E1 (ATPase H+ transporting V0 subunit e1)
- ATP6V0D1 (ATPase H+ transporting V0 subunit d1)
- ATP6V0A1 (ATPase H+ transporting V0 subunit a1)

Set: proton-transporting v-type atpase, v0 domain
A protein complex that forms part of a proton-transporting V-type ATPase and mediates proton transport across a membrane. The V0 complex consists of at least four different subunits (a,c,d and e); six or more c subunits form a proton-binding rotor ring. (Gene Ontology, GO_0033179)
Link: http://amigo.geneontology.org/amigo/term/GO:0033179
